# cellular response to fatty acid

Organism: Dictyostelium discoideum
Source: Gene Ontology annotations
Aspect: biological process
Evidence codes: IMP mutant phenotype

Any process that results in a change in state or activity of a cell (in terms of movement, secretion, enzyme production, gene expression, etc.) as a result of a fatty acid stimulus.

Genes annotated directly (1):
- dgkA (diacylglycerol kinase): acts upstream of or within, IMP PMID:30135067

Identifier: GO:0071398
Parent terms: is a response to fatty acid; is a cellular response to lipid; is a cellular response to oxygen-containing compound
